Disease: Myocardial Reperfusion Injury
Species: Rattus norvegicus
Database: Rat Genome Database disease ontology annotations
Description: Damage to the MYOCARDIUM resulting from MYOCARDIAL REPERFUSION (restoration of blood flow to ischemic areas of the HEART.) Reperfusion takes place when there is spontaneous thrombolysis, THROMBOLYTIC THERAPY, collateral flow from other coronary vascular beds, or reversal of vasospasm.
Identifier: DOID:9007838
Synonyms: Myocardial Ischemic Reperfusion Injury; Myocardial Reperfusion Injuries
Parent terms: is a cardiomyopathy; is a Reperfusion Injury; is a Myocardial Ischemia
Evidence codes: EXP inferred from experiment; IDA direct assay; IEP expression pattern; IMP mutant phenotype; ISO sequence orthology

Genes annotated directly (283):
- Abcc8: ISO PMID:18316485
- Acvr2b: ISO PMID:30765322 | treatment, ISO PMID:30765322
- Ada: IDA PMID:16641873
- Adipoq: ISO from CTD PMID:16155579
- Adrb1: IMP PMID:17201736; ISO from CTD PMID:10900253
- Adrb2: IDA PMID:16269402
- Ager: IEP PMID:16505177
- Agl: IMP PMID:9281456
- Agt (angiotensinogen): ISO from CTD PMID:19166939
- Agtr1a: IEP PMID:21078800
- Ahr: treatment, IMP PMID:35788946
- Aifm1: IEP PMID:23685150; ISO PMID:23685150
- Akt1: IDA PMID:20217242
- Akt2: IDA PMID:16418318
- Alb: ISO from CTD PMID:9572063
- Alox5: IMP PMID:20011686
- Angpt2: IEP PMID:12737621
- Ank1 (ankyrin 1): IDA PMID:9378703
- Ank2: IDA PMID:9378703
- Ankrd1: IEP PMID:19299913
- Anxa1: IEP PMID:11641252; ISO PMID:22924634 | treatment, ISO PMID:22924634
- Apex1: IEP PMID:17602955
- Arrb2 (arrestin, beta 2): IEP PMID:29016703
- Atf3: IEP PMID:11485922
- Atp1a1: ISO from CTD PMID:29702141
- Atp2a1: IMP PMID:17630344
- Atp2a2: ISO from CTD PMID:10734148 | treatment, IEP PMID:28637456
- Atp5f1d: IEP PMID:25305180 | treatment, IEP PMID:26109848
- Bad: IEP PMID:15339931 | treatment, IDA PMID:23364609
- Bax: ISO from CTD PMID:20026869 | treatment, IEP PMID:21223820; IEP PMID:25547710; IEP PMID:31583047
- Bcl2: IEP PMID:16289365 | treatment, IDA PMID:20821058; IDA PMID:23364609; IEP PMID:31583047
- Bcl2l1 (Bcl2-like 1): treatment, IDA PMID:12668130
- Becn1: ISO PMID:20812860 | treatment, IDA PMID:20821058
- Bid: IDA PMID:19940077; IEP PMID:11934844
- Blk (BLK proto-oncogene, Src family tyrosine kinase): IEP PMID:17562528
- Bnip3: IEP PMID:28661226 | treatment, IMP PMID:16645637
- Brd4: ISO PMID:33982231
- Btg2: IEP PMID:12909328
- C3: IEP PMID:11560858
- C5: IDA PMID:9631876 | treatment, IMP PMID:23067403
- Casp1: ISO from CTD PMID:14998631
- Casp12: IEP PMID:19406177; ISO from CTD PMID:14998631 | treatment, IEP PMID:25547710
- Casp3: IMP PMID:18470603; ISO from CTD PMID:14998631 | ameliorates, ISO PMID:30259997 | treatment, IEP PMID:29538428
- Casp7: ISO from CTD PMID:14998631 | treatment, IEP PMID:29538428
- Casp8: IEP PMID:11934844; ISO from CTD PMID:14998631
- Casp9: IEP PMID:11934844; ISO from CTD PMID:14998631 | ameliorates, ISO PMID:30259997 | treatment, IEP PMID:29538428
- Casr (calcium-sensing receptor): IEP PMID:21766206
- Cast: IEP PMID:12482022 | ameliorates, ISO PMID:14519437
- Cat: IEP PMID:11510883; ISO from CTD PMID:21600015
- Cbl: severity, ISO PMID:24583314
- Ccl2: IEP PMID:10908159; ISO from CTD PMID:12087064
- Ccr2: ISO PMID:15786508
- Ccr5: ISO PMID:15786508
- Cflar: treatment, IEP PMID:18466417
- Cnr1: IMP PMID:18771032
- Cnr2: IMP PMID:17950273
- Cobll1: ISO from CTD PMID:34355838
- Crebbp: treatment, IEP PMID:24338162
- Crp: IEP PMID:21122204
- Cx3cr1: ISO PMID:15786508
- Cxcl1: IMP PMID:11342480
- Cxcl2: IMP PMID:11342480
- Cxcl6: IMP PMID:11342480
- Cybb: ISO from CTD PMID:19207477
- Diablo: ISO from CTD PMID:14998631
- Dnm1l: ameliorates, ISO PMID:30259997
- Ece1: IEP PMID:12193087; IMP PMID:18586023
- Edn1: IEP PMID:18586023; ISO from CTD PMID:15642760
- Ednra: IMP PMID:18586023
- Ednrb: IMP PMID:21048781
- Egln1: susceptibility, ISO PMID:20185832
- Ephx2: ISO from CTD PMID:19834332
- Esr1: IMP PMID:18314151
- Esr2: ISO PMID:18656630
- Fadd: ISO PMID:26038570 | treatment, IEP PMID:26948086
- Fas: treatment, IDA PMID:21316771
- Fis1: ameliorates, ISO PMID:30259997
- Gapdh: treatment, IEP PMID:27129213
- Gcg: treatment, ISO PMID:24125539
- Gdf11: ISO PMID:30765322
- Gja1: ISO from CTD PMID:17445419
- Gpx3: ISO PMID:11043918
- Grk2: ISO PMID:23467820 | severity, ISO PMID:24170934 | susceptibility, ISO PMID:27601479 | treatment, IDA PMID:27296507; IMP PMID:27865836
- Gsk3b: treatment, IDA PMID:20217242; IDA PMID:26918336; IEP PMID:29978610
- Gsr: treatment, IEP PMID:24769323
- H19: ameliorates, ISO PMID:31284127
- H2ax: treatment, IDA PMID:23108649
- Hdac3 (histone deacetylase 3): ameliorates, ISO PMID:33982231
- Hif1a: IEP PMID:12189448; IEP PMID:19727523; ISO from CTD PMID:18549825 | treatment, IDA PMID:20170615
- Hmgb1: ISO from CTD PMID:21113057 | treatment, IDA PMID:19540007; IEP PMID:23531454
- Hmox1: IDA PMID:12709584 | treatment, IEP PMID:22179023; ISO PMID:23921302
- Hrh2: susceptibility, ISO PMID:23467745
- Hrh3: IDA PMID:15076218
- Hsf1: ISO PMID:22426029
- Hsp90aa1: disease progression, IEP PMID:27076094
- Hsp90b1: IEP PMID:27076094
- Hspa1a: treatment, IEP PMID:20501665
- Hspa5: treatment, IEP PMID:24129401; IEP PMID:25547710
- Htra2: ISO PMID:15611365
- Icam1: IEP PMID:20851484; ISO from CTD PMID:12087064
- Il10: IEP PMID:19275881 | treatment, IDA PMID:23840272
- Il18: IDA PMID:19805173; ISO PMID:19164288
- Il18bp (interleukin 18 binding protein): ISO PMID:19164288; ISO PMID:19805173
- Il18rap (interleukin 18 receptor accessory protein): ISO PMID:19164288
- Il1a (interleukin 1 alpha): IEP PMID:7622355 | treatment, ISO PMID:8576926
- Il1b: IEP PMID:17134725 | treatment, IEP PMID:31583047
- Il1rl2: IMP PMID:32048631
- Il1rl2<tm1(Myh6-cre)Mhzh>: IMP PMID:32048631
- Il1rn: ISO PMID:22649318
- Il36rn: IMP PMID:32048631
- Il36rn<tm1(Myh6-cre)Mhzh>: IMP PMID:32048631
- Il6: treatment, IDA PMID:27087891; IEP PMID:31583047
- Il6r: ISO PMID:16056242
- Inhba: ISO PMID:30765322
- Irak1: IEP PMID:15793310
- Irf9: ISO PMID:25150882 | ameliorates, ISO PMID:25150882 | exacerbates, ISO PMID:25150882
- Jak2: treatment, IMP PMID:23747931; IMP PMID:23796350
- Kcnj11: ISO PMID:17906066
- Kcnj8 (potassium inwardly-rectifying channel, subfamily J, member 8): IDA PMID:12234964
- Klrk1: treatment, IMP PMID:23953572
- Kng1: ISO from CTD PMID:2535056
- Lep: IEP PMID:21122204
- Lepr: IEP PMID:15284063; IEP PMID:17134725
- Lum: IDA PMID:11348051
- Map1lc3a: ISO PMID:20812860 | treatment, IEP PMID:20821058
- Map2k6: ISO PMID:14749328; ISO PMID:15492008
- Map3k5: treatment, IEP PMID:31583047
- Mapk1: IDA PMID:15653762 | treatment, IDA PMID:25345742
- Mapk14: ISO PMID:14749328
- Mapk3 (mitogen activated protein kinase 3): IEP PMID:28814571 | treatment, IDA PMID:25345742
- Mapk8: IDA PMID:15309413; IEP PMID:12883833 | treatment, IEP PMID:31583047
- Mb: IDA PMID:11972171; ISO PMID:15132981 | treatment, IEP PMID:31455109
- Mbl1: IDA PMID:11560858; IMP PMID:20216929; ISO PMID:15972690
- Mbl2: treatment, ISO PMID:25482922
- Mdm2: IEP PMID:14644432
- Mfn2: treatment, IEP PMID:24721408
- Mir10a: ISO from CTD PMID:22050707
- Mir10b: ISO from CTD PMID:22050707
- Mir126a: ISO from CTD PMID:22050707
- Mir134 (microRNA 134): ISO from CTD PMID:22050707
- Mir137: ISO from CTD PMID:22050707
- Mir140: ISO PMID:31792649 | exacerbates, ISO PMID:30259997
- Mir142: ISO from CTD PMID:22050707
- Mir145: IEP PMID:33658472 | treatment, IEP PMID:31583047
- Mir146b: IEP PMID:19380620
- Mir181c: ISO from CTD PMID:22050707
- Mir183: ISO from CTD PMID:22050707
- Mir186: ISO from CTD PMID:22050707
- Mir188: ISO from CTD PMID:22050707
- Mir193a: ISO from CTD PMID:22050707
- Mir196b: ISO from CTD PMID:22050707
- Mir206: ISO from CTD PMID:22050707
- Mir20b: ISO from CTD PMID:22050707
- Mir21: IEP PMID:19380620; ISO from CTD PMID:22050707 | exacerbates, ISO PMID:24825878
- Mir210: IEP PMID:28661226 | sexual dimorphism, ISO PMID:35296158
- Mir222: ameliorates, ISO PMID:25863248
- Mir23b: ISO from CTD PMID:22050707
- Mir26a1: treatment, IEP PMID:29978610
- Mir27a: ISO from CTD PMID:22050707
- Mir27b: ISO from CTD PMID:22050707
- Mir28: ISO from CTD PMID:22050707
- Mir296: ISO from CTD PMID:22050707
- Mir301b: ISO from CTD PMID:22050707
- Mir30a: treatment, IEP PMID:25137026
- Mir30c1: ISO from CTD PMID:34217758
- Mir320a: ameliorates, IMP PMID:25268616 | treatment, IMP PMID:30840298; ISO PMID:19380620
- Mir330: ISO from CTD PMID:22050707
- Mir331: ISO from CTD PMID:22050707
- Mir337: ISO from CTD PMID:22050707
- Mir346: ISO from CTD PMID:22050707
- Mir34c: ISO from CTD PMID:22050707
- Mir361: ISO from CTD PMID:22050707
- Mir375: ISO from CTD PMID:22050707
- Mir411: ISO from CTD PMID:22050707
- Mir429: ISO from CTD PMID:22050707
- Mir433: ISO from CTD PMID:22050707
- Mir451a: ISO from CTD PMID:22050707
- Mir494: ISO PMID:20837890 | ameliorates, ISO PMID:20837890; ISO PMID:33982231
- Mir500: ISO from CTD PMID:22050707
- Mir503: ISO from CTD PMID:22050707
- Mir532: ISO from CTD PMID:22050707
- Mir542: ISO from CTD PMID:22050707
- Mir582: ISO from CTD PMID:22050707
- Mir598: ISO from CTD PMID:22050707
- Mir743a: EXP from CTD PMID:22050707
- Mirlet7i: ISO from CTD PMID:22050707
- Mki67: IDA PMID:22405128
- Mmp1: IEP PMID:17996137; ISO PMID:12892382
- Mmp2: ISO PMID:16699069 | treatment, IEP PMID:23889688
- Mstn: ISO PMID:30765322
- Myd88: IDA PMID:14962484
- Ndufs1: treatment, IDA PMID:21700931
- Nfe2l1: treatment, IEP PMID:20501665
- Nfe2l2: ISO PMID:24915518
- Nfkbia: treatment, IDA PMID:19304943
- Nos2: IEP PMID:21844074; ISO from CTD PMID:12003803
- Nos3: IEP PMID:20828747; IMP PMID:18390819; ISO from CTD PMID:12354446 | treatment, IDA PMID:29299201; IEP PMID:29274587
- Nox1: IEP PMID:33658472
- Nppb: IDA PMID:21168723
- Nppc (natriuretic peptide C): IDA PMID:15337698
- Npr3: IDA PMID:15337698
- Npy1r: IEP PMID:17562528
- Nucleolin: IEP PMID:23594402
- Olr1: treatment, IMP PMID:12384456
- Oprd1: IDA PMID:12136724
- Oxt: IMP PMID:19234577
- P2ry12: ISO PMID:20431845
- Parp1 (poly (ADP-ribose) polymerase 1): ISO PMID:23598272; ISO PMID:9670921
- Pawr: treatment, IMP PMID:18055876
- Pdia3: IEP PMID:12872233
- Pecam1: IMP PMID:8989147
- Phlda3: ISO from CTD PMID:34351043
- Pik3cg: ISO PMID:20179753
- Plcd1: IDA PMID:12623065
- Pld2: IDA PMID:15752718
- Pln: ISO from CTD PMID:10734148 | treatment, IDA PMID:21934351
- Ppara: ISO from CTD PMID:16411023
- Ppard: IDA PMID:19997057
- Pparg (peroxisome proliferator-activated receptor gamma): ISO PMID:18562925
- Ppargc1a (PPARG coactivator 1 alpha): treatment, ISO PMID:19096023
- Prkaa2: treatment, IEP PMID:20501665
- Prkcb: IDA PMID:15878997
- Prkcd: IEP PMID:17322024
- Prkd1: ameliorates, ISO PMID:24345679
- Prkg1: treatment, IMP PMID:18332860; IMP PMID:19845676
- Procr: treatment, IDA PMID:26994471
- Pten: ISO from CTD PMID:19038262 | treatment, ISO PMID:20951693
- Ptger3: treatment, IMP PMID:10193764
- Ptgs2: IMP PMID:17660401
- Rap1a: treatment, IDA PMID:20501665
- Rela: IDA PMID:18636044 | treatment, IEP PMID:31583047
- Rhoa: IEP PMID:17322412
- Rnf41: severity, ISO PMID:21312039
- Rnls: ISO PMID:21178975
- S100b: IEP PMID:21663912
- Selp: IEP PMID:21146547; ISO from CTD PMID:12087064
- Serpina3n: ISO PMID:7562495
- Serpine1: treatment, IDA PMID:26958805
- Serping1 (serpin family G member 1): treatment, ISO PMID:16942749
- Sfrp2: IEP PMID:19109969
- Sh2b3: IMP PMID:25628389
- Sh2b3<em2Mcwi>: IMP PMID:25628389
- Shh: IEP PMID:18228117
- Sirt1: ISO from CTD PMID:21060073
- Slc25a4 (solute carrier family 25 member 4): treatment, IEP PMID:24126566
- Slc2a1: IEP PMID:10336852
- Slc2a4: IEP PMID:10336852
- Slc8a1: IDA PMID:17267548; IMP PMID:17822695; ISO from CTD PMID:15215644
- Slc9a1: IMP PMID:22803959
- Smad1: ISO PMID:15911698
- Smad3: treatment, IDA PMID:22913380
- Smad4: treatment, IEP PMID:22913380
- Sod1: treatment, IDA PMID:23629152; ISO PMID:12668130; ISO PMID:19277497
- Sod2: ISO PMID:11864929 | treatment, ISO PMID:12668130
- Sord: IEP PMID:14525943; ISO from CTD PMID:18549825
- Spp1 (secreted phosphoprotein 1): ISO PMID:15165989
- Stat1: IDA PMID:16935931
- Stat3: treatment, IDA PMID:23796350
- Suv39h1: treatment, IDA PMID:24752040
- Tek: IEP PMID:12737621
- Tfrc: ISO from CTD PMID:18549825
- Tgfb1: treatment, IEP PMID:22913380
- Thbs1: IEP PMID:16179730
- Timp4: IEP PMID:12707244
- Tlr2: IEP PMID:19274437; IEP PMID:32626996 | treatment, IEP PMID:22402367; IEP PMID:32377693
- Tlr4: IDA PMID:14962484; IEP PMID:32626996
- Tnc: IEP PMID:20554738
- Tnf: IEP PMID:24157164 | treatment, IEP PMID:31583047
- Tnni3: ameliorates, ISO PMID:30259997
- Tp53: IEP PMID:18317410
- Ucn: IDA PMID:15806110
- Ucp2: IEP PMID:19526854
- Ucp3: IEP PMID:19526854
- Uts2: IDA PMID:17900760
- Uts2r: IMP PMID:17900760
- Vcam1: IEP PMID:23052973
- Vcan: IEP PMID:16311904
- Vdac1: ISO from CTD PMID:25488258
- Vdr: ISO PMID:25365634
- Vegfa: ISO from CTD PMID:22050707
- Xdh: IEP PMID:3162724
- Xiap: ISO from CTD PMID:14998631 | treatment, IEP PMID:20501665
- Yes1: ISO PMID:30259997
